Organism: Homo sapiens
Source: Enrichr library MAGMA Drugs and Diseases
Set type: genes mapped to variants associated with a trait
Resource: https://github.com/nybell/drugsets/tree/main/DATA/GENESETS

Genes (50):
ABCB1, ABCC2, ABCC4, ABCC5, ABCG1, ABCG2, AKT1, AREG, ATM, ATRX, BCHE, BRAF, BRCA1, BRCA2, CES1, CES2, DCBLD1, DKK1, DPYD, E2F1, EGFR, ERBB2, ISG15, KCNQ5, KLC1,
KRAS, MAPK10, MTHFR, NR1I2, PIK3CA, PIN1, RAD50, RGS5, RUNX3, SEMA3C, SHMT1, SLC19A1, SMAD4, TGFB1, TGFBR2, TOP1, TOP1MT, TP53, TYMS, UBE2I, UGT1A1, UGT1A9, VDR, VEGFA, XRCC3

Gene set: Irinotecan
